Organism: Danio rerio
Source: ZFIN single-gene phenotypes, by affected structure or process
Aspect: biological process

Genes whose perturbation gives this phenotype (1):
- cyp19a1a (cytochrome P450 family 19 subfamily A member 1a): (premature) cyp19a1a<uc43/uc43>; uc02Tg ZDB-PUB-160920-3; (premature) cyp19a1a<uc38/uc38>; uc02Tg ZDB-PUB-160920-3

Further genes annotated to more specific terms (23):
brca2, hsf5, igf3, dmrt1, mlh1, adad1, unm_t30421, cyp11a1.2, gh1, cdk21, ar, fshr, fshb, ankle2, blm, sycp1, rbm46, bmpr1bb, lamc1, tert, sycp2, imo, ythdc2

Phenotype: male gamete generation
Generation of the male gamete; specialised haploid cells produced by meiosis and along with a female gamete takes part in sexual reproduction.
Identifier: GO:0048232
Parent terms: is a gamete generation
Child terms with annotated genes: male meiotic nuclear division (6); spermatogenesis (22)
